Organism: Mus musculus
Source: DIANA-TarBase v9

Targets supported by HITS-CLIP (70):
Bicd2, Adrb2, Trib1, Chac1, Net1, Mtap, Eif5, Eef2, Slc20a1, Mpzl2, Ubr2, Rars1, Galr3, Slc16a6, Srrd, Cd274, Pkm, Icos, Hnrnpa0, B4galt1, Pim1, Esf1, Lbr, Zfyve26, Timm10,
Sco2, Ubxn7, Il6st, Tmsb4x, Gcat, Dctn6, Fbxw7, Hapstr1, Rreb1, Nrros, Fnip1, Tnpo1, Tln1, Il2ra, Nbeal2, Kpna3, Cmas, Pde12, Sufu, Zbtb7b, Tpm3-rs7, Ddi2, Tnrc6b, Slc16a10, Rtraf,
Tymp, Tgfbr2, Dpp8, Spink5, Ece1, Rasgrp1, Zfp367, Tnrc6a, H2bc9, Socs1, Cldn4, Osgin2, Picalm, Nrf1, Zfp292, Lnpep, Man1b1, St8sia4, Cul2, Atp2a2

microRNA: mmu-miR-7230-3p
